Disease: Waardenburg syndrome type 4B
Species: Homo sapiens
Database: Rat Genome Database disease ontology annotations
Description: A Waardenburg syndrome characterized by pigmentary abnormalities of the hair, skin, and eyes, congenital sensorineural hearing loss, and Hirschsprung disease that has material basis in homozygous and heterozygous mutation in the EDN3 gene on chromosome 20q13.
Identifier: DOID:0110954
Synonyms: Waardenburg syndrome type IVB; Waardenburg syndrome with Hirschsprung disease type 4B; WS4B
Parent terms: is a Waardenburg Syndrome Type 4
Evidence codes: EXP inferred from experiment; IAGP association of genotype and phenotype; ISS sequence or structural similarity

Genes annotated directly (1):
- EDN3 (endothelin 3): EXP from CTD; IAGP from ClinVar; IAGP from ClinVar PMID:24033266; 2 more | susceptibility, IAGP from OMIM
